inositol oxygenase activity
Mus musculus, Gene Ontology annotations

Catalysis of the reaction: myo-inositol + O2 = D-glucuronate + H2O + H+.

Identifier: GO:0050113
Synonyms: myo-inositol oxygenase activity
Parent terms: is a monooxygenase activity; is a oxidoreductase activity, acting on single donors with incorporation of molecular oxygen
Aspect: molecular function
Evidence codes: IBA biological aspect of ancestor; IEA electronic annotation; ISO sequence orthology; ISS sequence or structural similarity

Genes annotated directly (1):
- Miox (myo-inositol oxygenase): enables, IEA; ISS; IBA; ISO
